RP11-134G8.7
Homo sapiens, miEAA, NPInter mature

microRNAs (6):
hsa-miR-106a-3p, hsa-miR-374c-5p, hsa-miR-376a-3p, hsa-miR-376b-3p, hsa-miR-615-3p, hsa-miR-655-3p
